Organism: Nakaseomyces glabratus CBS 138
Source: Gene Ontology annotations
Aspect: molecular function
Evidence codes: IEA electronic annotation

Genes annotated directly: enables, IEA (4):
CAGL0C05093g, CAGL0M01936g, CAGL0F02893g, CAGL0G07623g

Further genes annotated to more specific terms (8):
CAGL0C00319g, CAGL0F02233g, CAGL0G03641g, CAGL0G03971g, CAGL0G06072g, CAGL0I01298g, CAGL0J03300g, CAGL0L09185g

GO term: metalloexopeptidase activity
Catalysis of the hydrolysis of a peptide bond not more than three residues from the N- or C-terminus of a polypeptide chain by a mechanism in which water acts as a nucleophile, one or two metal ions hold the water molecule in place, and charged amino acid side chains are ligands for the metal ions.
Identifier: GO:0008235
Parent terms: is a metallopeptidase activity; is a exopeptidase activity
Child terms with annotated genes: metallocarboxypeptidase activity (2); metalloaminopeptidase activity (6)
